TRAF1 (Homo sapiens): relations recorded in curated interaction databases

TRAF1 interacts with A1CF (IntAct/BioGRID) [PMID 25416956, 32296183]; ABHD17A (IntAct/BioGRID) [PMID 21516116]; ACTG1 (IntAct) [PMID 14743216]; ACTN3 (IntAct/BioGRID) [PMID 25416956, 32296183]; ADRB2 (BioGRID) [PMID 23798571]; AIRIM (IntAct/BioGRID) [PMID 25416956, 32296183]; AKAP17A (IntAct/BioGRID) [PMID 25416956]; ANP32A (IntAct) [PMID 14743216]; APC (BioGRID) [PMID 25996949]; APIP (IntAct) [PMID 14743216]; AQP1 (IntAct/BioGRID) [PMID 25416956]; ARID5A (IntAct/BioGRID) [PMID 32296183]; ARNT2 (IntAct/BioGRID) [PMID 24722188]; ARSJ (BioGRID) [PMID 25416956]; B2M (IntAct) [PMID 20064372]; BAG2 (IntAct) [PMID 14743216]; BARD1 (IntAct/BioGRID) [PMID 25416956, 32296183]; BCAS2 (IntAct/BioGRID) [PMID 27107012]; BCL2L11 (IntAct) [PMID 17446270]; BCL6 (IntAct/BioGRID) [PMID 25416956, 27107012]; BEX2 (IntAct/BioGRID) [PMID 25416956]; BEX3 (HPRD) [PMID 10514511]; BIRC2 (BIND/IntAct/BioGRID/HPRD) [PMID 8548810, 8943045, 9384571, 11907583, 16891304, 20447407 and 7 more]; BIRC3 (BIND/IntAct/BioGRID/HPRD) [PMID 9384571, 11907583, 23524849, 25241761, 25996949, 30948266 and 1 more]; C1QBP (IntAct) [PMID 14743216].
TRAF1 interacts with C1orf216 (IntAct/BioGRID) [PMID 25416956, 32296183]; C2CD6 (IntAct/BioGRID) [PMID 25416956]; CARHSP1 (IntAct/BioGRID) [PMID 25416956]; CASP10 (BioGRID/HPRD) [PMID 11098060]; CASP2 (BioGRID) [PMID 29875129]; CASP3 (IntAct/BioGRID/HPRD) [PMID 11098060, 25241761]; CASP6 (BioGRID/HPRD) [PMID 11098060]; CASP8 (IntAct/BioGRID/HPRD) [PMID 11098060, 12887920]; CCDC116 (IntAct/BioGRID) [PMID 21516116, 25416956, 31515488, 32296183]; CCDC120 (IntAct/BioGRID) [PMID 25416956, 29892012, 32296183]; CCDC146 (IntAct/BioGRID) [PMID 21516116, 25416956]; CCDC185 (IntAct/BioGRID) [PMID 32296183]; CCDC187 (BioGRID) [PMID 32296183]; CCDC198 (IntAct/BioGRID) [PMID 25416956]; CCHCR1 (IntAct/BioGRID) [PMID 25416956, 32296183]; CD27 (BioGRID) [PMID 9794406]; CD40 (BioGRID/HPRD) [PMID 9718306, 10411888, 20614026]; CD40LG (BioGRID) [PMID 23918987]; CDCA3 (IntAct/BioGRID) [PMID 25416956, 32296183]; CDK18 (IntAct/BioGRID) [PMID 32296183]; CDKN1A (IntAct/BioGRID) [PMID 25416956]; CDKN2B (IntAct/BioGRID) [PMID 25416956, 32296183]; CFLAR (IntAct/BioGRID/HPRD) [PMID 9208847, 10837247, 25416956, 32296183]; CHCHD3 (IntAct/BioGRID) [PMID 25416956]; CHUK (BioGRID) [PMID 12709429, 19287455].
TRAF1 interacts with COX5B (IntAct/BioGRID) [PMID 25416956]; CRACR2A (IntAct/BioGRID) [PMID 32296183]; CRY2 (IntAct/BioGRID) [PMID 32296183]; CRYGA (BioGRID) [PMID 25416956]; CUL1 (IntAct/BioGRID) [PMID 28514442, 33961781]; CYB5R2 (IntAct/BioGRID) [PMID 25416956]; DCAF7 (BioGRID) [PMID 25996949]; DDX3X (IntAct) [PMID 14743216]; DDX5 (IntAct) [PMID 14743216]; DEPTOR (IntAct/BioGRID) [PMID 25416956]; DGCR6 (BioGRID) [PMID 24722188]; DIABLO (IntAct/BioGRID) [PMID 21903422, 25996949, 28514442, 33961781]; DMRT3 (IntAct/BioGRID) [PMID 25416956]; DNAJA1 (IntAct) [PMID 14743216]; DOK3 (IntAct/BioGRID) [PMID 25416956, 31515488, 32296183]; DUSP13A (BioGRID) [PMID 32296183]; DUSP13B (IntAct/BioGRID) [PMID 32296183]; DUSP21 (IntAct/BioGRID) [PMID 32296183]; DUSP4 (IntAct/BioGRID) [PMID 32296183]; EBF2 (IntAct/BioGRID) [PMID 32296183]; ECH1 (IntAct/BioGRID) [PMID 25416956, 25996949, 31515488]; ECI2 (IntAct/BioGRID) [PMID 25996949, 28514442, 33961781]; EDA2R (IntAct/BioGRID) [PMID 26186194, 28514442, 33961781]; EDAR (HPRD) [PMID 11035039]; EHHADH (IntAct/BioGRID) [PMID 25416956].
TRAF1 interacts with EIF2AK3 (BioGRID) [PMID 25996949]; ENKD1 (IntAct/BioGRID) [PMID 32296183]; EPHX1 (IntAct/BioGRID) [PMID 28514442, 33961781]; EWSR1 (IntAct/BioGRID) [PMID 25416956]; FAM161A (IntAct/BioGRID) [PMID 25416956, 27107012]; FAM161B (IntAct/BioGRID) [PMID 32296183]; FAM86C1P (IntAct/BioGRID) [PMID 25416956]; FBF1 (IntAct/BioGRID) [PMID 21516116, 25416956]; FBXL18 (IntAct/BioGRID) [PMID 25416956]; FBXO28 (IntAct/BioGRID) [PMID 25996949, 28514442, 33961781]; FOSL2 (IntAct/BioGRID) [PMID 25416956, 27107012]; GADD45GIP1 (IntAct/BioGRID) [PMID 32296183]; GAPDH (IntAct) [PMID 14743216]; GATA1 (IntAct/BioGRID) [PMID 27107012]; GATA2 (IntAct/BioGRID) [PMID 25416956]; GATAD2B (IntAct/BioGRID) [PMID 25416956, 31515488]; GCA (IntAct/BioGRID) [PMID 32296183]; GCM2 (IntAct/BioGRID) [PMID 32296183]; GEM (IntAct/BioGRID) [PMID 25416956, 32296183]; GFI1B (IntAct/BioGRID/HPRD) [PMID 16713569]; GIT2 (IntAct/BioGRID) [PMID 21988832]; GLIS3 (IntAct/BioGRID) [PMID 32296183]; GLRX3 (IntAct/BioGRID) [PMID 25416956, 27107012]; GMCL2 (IntAct/BioGRID) [PMID 25416956]; GNG5 (IntAct/BioGRID) [PMID 25416956].
TRAF1 interacts with GOLGA2 (IntAct/BioGRID) [PMID 27107012]; GOLGA3 (BioGRID) [PMID 25996949]; GORASP2 (IntAct/BioGRID) [PMID 25416956, 29892012, 32296183]; GRAP2 (IntAct/BioGRID) [PMID 27107012]; HAUS1 (IntAct/BioGRID) [PMID 25416956]; HELT (IntAct/BioGRID) [PMID 32296183]; HEY2 (IntAct/BioGRID) [PMID 25416956, 32296183]; HGS (IntAct/BioGRID) [PMID 32296183]; HIRA (BioGRID) [PMID 33961781]; HIVEP3 (BioGRID/HPRD) [PMID 11804591]; HMG20B (IntAct/BioGRID) [PMID 21516116]; HNRNPM (IntAct/BioGRID) [PMID 32296183]; HOXA1 (IntAct/BioGRID) [PMID 25416956]; HOXB5 (IntAct/BioGRID) [PMID 32296183]; HOXC8 (IntAct/BioGRID) [PMID 32296183]; HOXD12 (IntAct/BioGRID) [PMID 25416956]; HSP90AA1 (IntAct) [PMID 14743216]; HSPA1L (IntAct) [PMID 14743216]; HSPA8 (IntAct) [PMID 14743216]; HSPA9 (IntAct) [PMID 14743216]; HTRA2 (BioGRID) [PMID 25996949, 33961781]; IGHG1 (IntAct) [PMID 14743216]; IKBKB (BioGRID) [PMID 12709429, 20856938]; IKBKG (BioGRID) [PMID 12709429, 25996949, 27893701]; JOSD1 (IntAct/BioGRID) [PMID 25416956].
TRAF1 interacts with KANK2 (IntAct/BioGRID) [PMID 32296183]; KANSL1 (IntAct/BioGRID) [PMID 28514442, 33961781]; KIAA1217 (IntAct/BioGRID) [PMID 25416956]; KIF1A (IntAct/BioGRID) [PMID 24722188]; KLHL38 (IntAct/BioGRID) [PMID 25416956]; KPNA2 (BioGRID) [PMID 21988832]; KRT3 (IntAct/BioGRID) [PMID 32296183]; KRT75 (IntAct/BioGRID) [PMID 32296183]; LATS1 (IntAct/BioGRID) [PMID 25416956, 35941108]; LCOR (IntAct/BioGRID) [PMID 25416956, 32296183]; LIN37 (IntAct/BioGRID) [PMID 32296183]; LMNTD2 (IntAct/BioGRID) [PMID 32296183]; LNX1 (IntAct/BioGRID) [PMID 27107012, 32296183]; LNX2 (IntAct/BioGRID) [PMID 27107012]; LRRN1 (IntAct/BioGRID) [PMID 32296183]; LTBR (IntAct/BioGRID) [PMID 9162022, 26186194, 28514442, 33961781]; MACIR (IntAct/BioGRID) [PMID 25416956]; MAD1L1 (IntAct/BioGRID) [PMID 30021884]; MAP3K14 (BIND/BioGRID/HPRD) [PMID 9275204, 11278268, 15084608, 20385093, 23543740]; MAP3K5 (BioGRID) [PMID 9774977, 32445435]; MAP6 (HPRD) [PMID 11279055]; MAPRE2 (IntAct/BioGRID) [PMID 25416956, 27107012, 31515488, 32296183]; MATR3 (IntAct/BioGRID) [PMID 32296183]; MAVS (BioGRID) [PMID 26221961]; METTL17 (IntAct/BioGRID) [PMID 25416956, 26871637, 29892012].
TRAF1 interacts with MORN3 (IntAct/BioGRID) [PMID 25416956, 27107012, 32296183]; MOS (IntAct/BioGRID) [PMID 25416956, 32296183]; MSGN1 (IntAct/BioGRID) [PMID 32296183]; MYEF2 (IntAct/BioGRID) [PMID 25416956]; MYOZ1 (IntAct/BioGRID) [PMID 32296183]; NAP1L1 (IntAct) [PMID 14743216]; NEBL (IntAct/BioGRID) [PMID 25416956, 31515488]; NFATC2IP (BioGRID) [PMID 11435475]; NGFR (BioGRID) [PMID 10514511]; NONO (IntAct) [PMID 14743216]; NT5DC2 (IntAct) [PMID 14743216]; NTAQ1 (IntAct/BioGRID) [PMID 27107012]; NUFIP2 (IntAct/BioGRID) [PMID 25416956]; NUP58 (IntAct/BioGRID) [PMID 25416956, 27107012, 31515488, 32296183]; OLIG3 (IntAct/BioGRID) [PMID 21516116, 25416956, 32296183]; OSBPL3 (IntAct/BioGRID) [PMID 28514442, 33961781]; OSBPL6 (IntAct/BioGRID) [PMID 28514442, 33961781]; OTUD4 (IntAct/BioGRID) [PMID 25996949, 28514442, 33961781]; PATZ1 (IntAct/BioGRID) [PMID 32296183]; PBX1 (BioGRID) [PMID 25996949]; PBX2 (BioGRID) [PMID 25996949]; PBX3 (IntAct/BioGRID) [PMID 25416956, 32296183]; PDE4D (IntAct/BioGRID) [PMID 25416956]; PEX13 (IntAct/BioGRID) [PMID 28514442, 33961781]; PHF21A (IntAct/BioGRID) [PMID 25416956, 31515488].
TRAF1 interacts with PHKA2 (BioGRID) [PMID 25996949]; PIGA (IntAct/BioGRID) [PMID 28514442, 33961781]; PIN1 (IntAct/BioGRID) [PMID 25416956]; PITX1 (IntAct/BioGRID) [PMID 32296183]; PITX2 (IntAct/BioGRID) [PMID 32296183]; PKN1 (IntAct/BioGRID) [PMID 18429822, 32296183]; PKNOX1 (IntAct/BioGRID) [PMID 28514442, 33961781]; PLAC8 (BioGRID) [PMID 27107012, 32296183]; PLEKHN1 (IntAct/BioGRID) [PMID 25416956, 31515488, 32296183]; POM121L1P (IntAct) [PMID 25416956]; POM121L4P (BioGRID) [PMID 25416956]; POP5 (IntAct/BioGRID) [PMID 25416956, 32296183]; PPIB (IntAct) [PMID 14743216]; PPP1R13B (IntAct/BioGRID) [PMID 25416956]; PRDM7 (IntAct/BioGRID) [PMID 25416956]; PRKAA1 (BioGRID) [PMID 36736316]; PRKAA2 (BioGRID) [PMID 36736316]; PRKAB2 (IntAct/BioGRID) [PMID 27107012]; PRKN (BioGRID) [PMID 35509820]; PSMA1 (IntAct/BioGRID) [PMID 25416956]; PSMB1 (IntAct/BioGRID) [PMID 25416956, 31515488, 32296183]; QRICH1 (IntAct/BioGRID) [PMID 25416956, 32296183]; RASAL2 (IntAct/BioGRID) [PMID 25416956]; RASSF5 (IntAct/BioGRID) [PMID 25416956]; RB1CC1 (IntAct/BioGRID) [PMID 28514442, 33961781].
TRAF1 interacts with RBCK1 (BioGRID) [PMID 21903422, 25996949, 27893701]; RBM41 (IntAct/BioGRID) [PMID 25416956]; RBM45 (IntAct/BioGRID) [PMID 25416956, 32296183]; RCN2 (IntAct) [PMID 14743216]; RCOR3 (IntAct/BioGRID) [PMID 32296183]; RELT (BioGRID) [PMID 11313261]; RIIAD1 (BioGRID) [PMID 32296183]; RIPK1 (IntAct/BioGRID/HPRD) [PMID 8612133, 19287455, 25416956, 32296183]; RIPK2 (IntAct/BioGRID/HPRD) [PMID 9705938]; RIPOR3 (IntAct/BioGRID) [PMID 32296183]; RIPPLY1 (IntAct/BioGRID) [PMID 32296183]; RNF31 (BioGRID) [PMID 21903422, 25996949, 27893701]; RPS3 (IntAct) [PMID 14743216]; RTP5 (IntAct/BioGRID) [PMID 25416956]; SAMD11 (IntAct/BioGRID) [PMID 32296183]; SAXO4 (IntAct/BioGRID) [PMID 32296183]; SCNM1 (IntAct/BioGRID) [PMID 25416956, 27107012, 32296183]; SDCBP2 (IntAct/BioGRID) [PMID 27107012]; SFPQ (IntAct) [PMID 14743216]; SH3GLB2 (IntAct/BioGRID) [PMID 27107012]; SH3KBP1 (BioGRID) [PMID 15707590]; SHARPIN (BioGRID) [PMID 25996949, 27893701]; SHC3 (IntAct/BioGRID) [PMID 32296183]; SHFL (IntAct/BioGRID) [PMID 25416956, 32296183]; SIK3 (IntAct/BioGRID) [PMID 25416956].
TRAF1 interacts with SKP1 (BioGRID) [PMID 25996949]; SLC25A48 (IntAct/BioGRID) [PMID 25416956]; SLC25A5 (IntAct) [PMID 14743216]; SLC25A6 (IntAct/BioGRID) [PMID 25416956]; SNRNP25 (IntAct/BioGRID) [PMID 32296183]; SNW1 (IntAct/BioGRID) [PMID 25416956]; SNX29 (IntAct/BioGRID) [PMID 28514442, 33961781]; SOHLH1 (IntAct/BioGRID) [PMID 32296183]; SORL1 (BioGRID) [PMID 33961781]; SPATA46 (IntAct/BioGRID) [PMID 32296183]; SPG21 (IntAct/BioGRID) [PMID 25416956, 32296183]; SPMIP2 (IntAct/BioGRID) [PMID 32296183]; SPOP (BioGRID/HPRD) [PMID 11279055]; SQSTM1 (BioGRID) [PMID 25996949]; SRC (BioGRID/HPRD) [PMID 10635328, 15707590]; SRSF4 (BioGRID) [PMID 33961781]; SSC5D (IntAct/BioGRID) [PMID 25416956]; STK3 (IntAct/BioGRID) [PMID 25416956, 32296183]; SUMO2 (BioGRID) [PMID 19394292]; SYCE1 (IntAct/BioGRID) [PMID 25416956]; TANK (IntAct/BioGRID/HPRD) [PMID 8710854, 21988832, 25996949, 28155233, 28514442, 33961781]; TBC1D16 (BioGRID) [PMID 25416956]; TBC1D8 (IntAct/BioGRID) [PMID 32296183]; TBK1 (IntAct/BioGRID) [PMID 25996949, 28514442, 33961781]; TBX18 (IntAct/BioGRID) [PMID 32296183].
TRAF1 interacts with TCEA2 (IntAct/BioGRID) [PMID 32296183]; TCF7L2 (IntAct/BioGRID) [PMID 32296183]; TCL1A (IntAct/BioGRID) [PMID 25416956, 27107012, 32296183]; TEAD4 (IntAct/BioGRID) [PMID 25416956, 26871637, 32296183]; TFAP2D (IntAct/BioGRID) [PMID 32296183]; TFAP4 (IntAct/BioGRID) [PMID 25416956, 32296183]; TFPT (IntAct/BioGRID) [PMID 27107012]; THAP7 (IntAct/BioGRID) [PMID 25416956, 32296183]; TICAM1 (BioGRID/HPRD) [PMID 14982987, 16323247, 19795416]; TIFA (IntAct/BioGRID) [PMID 27107012]; TIMM50 (IntAct) [PMID 14743216]; TLE5 (IntAct/BioGRID) [PMID 25416956, 27107012, 32296183]; TMC8 (BioGRID) [PMID 24586810]; TNFAIP3 (BioGRID/HPRD) [PMID 8692885, 9928991, 25996949]; TNFRSF11A (BioGRID/HPRD) [PMID 9774460, 9852070, 10025951, 10635328]; TNFRSF12A (BioGRID/HPRD) [PMID 11728344, 12529173, 12767899]; TNFRSF13C (BioGRID) [PMID 19698991]; TNFRSF14 (IntAct/BioGRID/HPRD) [PMID 9162022]; TNFRSF17 (BioGRID/HPRD) [PMID 10903733]; TNFRSF18 (BioGRID/HPRD) [PMID 10037686, 15944293]; TNFRSF19 (IntAct/HPRD) [PMID 10809768]; TNFRSF1A (BioGRID/HPRD) [PMID 7859281, 8565075, 19287455]; TNFRSF1B (IntAct/BioGRID/HPRD) [PMID 7859281, 8069916, 9162022, 9168896, 18429822, 33961781 and 1 more]; TNFRSF4 (BioGRID/HPRD) [PMID 15941918]; TNFRSF8 (BIND/IntAct/BioGRID/HPRD) [PMID 8627180, 8662842, 9168896, 28514442, 33961781].
TRAF1 interacts with TNFRSF9 (BioGRID/HPRD) [PMID 9464265, 9607925, 15941918]; TNFSF9 (HPRD) [PMID 9607925]; TNIP1 (BioGRID) [PMID 25996949]; TP53 (IntAct) [PMID 22653443]; TRADD (IntAct/BioGRID/HPRD) [PMID 8565075, 19287455]; TRAF2 (BIND/IntAct/DIP/BioGRID/HPRD) [PMID 8069916, 8702708, 9500555, 9718306, 10544141, 11181075 and 14 more]; TRAF3 (BioGRID) [PMID 9718306, 25996949]; TRAF3IP2 (HPRD) [PMID 12089335]; TRAF6 (IntAct/BioGRID) [PMID 21516116, 21988832, 25416956, 27107012, 28514442, 32296183 and 1 more]; TRAIP (BioGRID/HPRD) [PMID 9104814, 17544371]; TRIM23 (IntAct/BioGRID) [PMID 25416956]; TRIM37 (BioGRID/HPRD) [PMID 11279055]; TRIM42 (IntAct/BioGRID) [PMID 25416956]; TRPV6 (BioGRID) [PMID 25416956]; TSHZ2 (IntAct/BioGRID) [PMID 32296183]; TSSC4 (IntAct/BioGRID) [PMID 25416956]; TUBA3C (IntAct) [PMID 14743216]; TUBA3D (IntAct) [PMID 14743216]; TUBA8 (BioGRID) [PMID 25416956]; TUBB (IntAct) [PMID 14743216]; TUBB4A (IntAct) [PMID 14743216]; TUBB4B (BioGRID) [PMID 25996949]; UBB (IntAct/BioGRID) [PMID 14743216, 28514442, 33961781]; UBC (BioGRID) [PMID 25996949]; UBE2O (BioGRID) [PMID 23381138].
TRAF1 interacts with USP2 (IntAct/BioGRID) [PMID 32296183]; USP7 (BioGRID/HPRD) [PMID 11279055, 31666375]; UTP14C (IntAct/BioGRID) [PMID 32296183]; UXT (BioGRID) [PMID 33961781]; VAV3 (BioGRID) [PMID 27507811]; VEZF1 (IntAct/BioGRID) [PMID 32296183]; WAC (IntAct/BioGRID) [PMID 25416956]; ZBTB1 (IntAct/BioGRID) [PMID 27107012]; ZBTB16 (IntAct/BioGRID) [PMID 27107012, 32296183]; ZC2HC1C (IntAct/BioGRID) [PMID 25416956]; ZFYVE21 (IntAct/BioGRID) [PMID 25416956]; ZFYVE26 (IntAct/BioGRID) [PMID 25416956]; ZIC1 (IntAct/BioGRID) [PMID 32296183]; ZMYM6 (IntAct/BioGRID) [PMID 28514442, 33961781]; ZMYND11 (IntAct/BioGRID) [PMID 20138174]; ZNF124 (IntAct/BioGRID) [PMID 25416956, 32296183]; ZNF20 (IntAct/BioGRID) [PMID 25416956, 32296183]; ZNF23 (IntAct/BioGRID) [PMID 32296183]; ZNF250 (BioGRID) [PMID 21516116]; ZNF417 (IntAct/BioGRID) [PMID 25416956]; ZNF440 (IntAct/BioGRID) [PMID 21516116, 25416956, 32296183]; ZNF490 (IntAct/BioGRID) [PMID 32296183]; ZNF502 (IntAct/BioGRID) [PMID 25416956, 31515488, 32296183]; ZNF512B (IntAct/BioGRID) [PMID 25416956, 31515488, 32296183]; ZNF564 (IntAct/BioGRID) [PMID 25416956, 32296183].
TRAF1 interacts with ZNF572 (IntAct/BioGRID) [PMID 25416956]; ZNF581 (IntAct/BioGRID) [PMID 25416956]; ZNF587 (IntAct/BioGRID) [PMID 25416956, 32296183]; ZNF627 (IntAct/BioGRID) [PMID 32296183]; ZNF648 (IntAct/BioGRID) [PMID 32296183]; ZNF662 (IntAct/BioGRID) [PMID 25416956]; ZNF669 (IntAct/BioGRID) [PMID 32296183]; ZNF688 (BioGRID) [PMID 26871637]; ZNF697 (BioGRID) [PMID 21516116]; ZNF785 (BioGRID) [PMID 26871637]; ZNF844 (IntAct/BioGRID) [PMID 32296183].